microRNA set: regulation of protein import into nucleus (GO:0042306)
Species: Mus musculus
Database: miEAA, GO Annotations indirect mature

microRNAs (9):
mmu-miR-106b-5p mmu-miR-130b-3p mmu-miR-17-5p mmu-miR-181b-5p mmu-miR-20a-5p mmu-miR-29b-2-5p mmu-miR-301b-3p mmu-miR-340-5p mmu-miR-501-5p
